Pathway: TNFalpha
Species: Rattus norvegicus
Database: NetPath, Enrichment Map gene sets
Note: members projected from human orthologs

Genes (185):
Actl6a Akap8 Akt1 Akt2 Alpl Bag4 Bax Bcl2l1 Bcl3 Bid Birc2 Birc3 Brinp1 Btrc Casp2 Casp3 Casp7 Cav1 Ccnt1 Cdc37 Cdk9 Cflar Cops3 Cradd Creb1
Crebbp Csnk2a1 Cul1 Cyba Dcaf7 Ddx3x Diablo Dok1 Dpf2 Egfr Elp1 Erbb3 Fadd Faf1 Fancd2 Fbl Fbxw11 Fkbp5 Flna Foxo1 G3bp2 Gab1 Glb1 Glg1 Grb2
Gtf2i Hdac1 Hdac2 Hsp90aa1 Hsp90ab1 Hspb1 Ikbke Ikbkg Inpp5e Irs1 Itch Jun Junb Kcnq1 Kpna2 Kpna3 Kpna6 Lrpprc Map2k5 Map2k6 Map3k11 Map3k2 Map3k3 Map3k8 Mapk1
Mapk14 Mapk3 Mapk8 Mapk9 Mapkapk2 Mark2 Mcc Mcm5 Mcm7 Mtif2 Nfkb1 Nfkbia Nfkbie Nfkbiz Nkiras1 Nkiras2 Nlrp4 Nr2c2 Nsmaf Pak1 Papola Pdcd2 Pdk1 Pfdn2 Pkn1
Pml Polr1a Polr1b Polr1c Polr1e Polr2h Polr2sl1 Ppp1r12a Ppp6c Prc1 Prkca Psmb5 Psmc1 Psmc2 Psmc3 Psmd1 Psmd12 Psmd13 Psmd2 Psmd3 Psmd6 Psmd7 Ptk2 Ptpn11 Rack1
Rasa3 Rasal2 Rb1 Rel Rffl Ripk3 Rnf25 Romo1 Rpl30 Rpl4 Rpl8l1 Rps11 Rps6ka5 Rxra Skp1 Smarca4 Smarcb1 Smarcc1 Smarcc2 Smarce1 Smpd3 Sos1 Spag9 Src Stat1
Stat5a Tab2 Tank Tax1bp1 Tbk1 Tbkbp1 Tifa Tnf Tnfrsf11a Tnfrsf1b Tnfrsf8 Tnip2 Traf4 Traf6 Traf7 Trap1 Trib3 Trim32 Trpc4ap Txn1 Txnip Ube2d2 Ube2d3 Ube2i Unc5cl
Usp11 Usp2 Xiap Ywhab Ywhae Ywhag Ywhah Ywhaz Zbtb17 Zfand5
